Organism: Homo sapiens
Source: Enrichr library GeDiPNet 2023
Set type: genes associated with a disease
Resource: http://gedipnet.bicnirrh.res.in/

Genes (15):
TBX5, MYH6, TLL1, TAB2, NKX2-5, RPL11, PQBP1, PTPN11, ACTC1, GDF1, NF1, TBX20, GATA4, GATA6, CITED2

Gene list: Secundum Atrial Septal Defect
